Organism: Rattus norvegicus
Source: SMPDB, Enrichment Map gene sets
Note: members projected from human orthologs

Genes (7):
Nr1h4 Fgf19 Fgfr2 Fgfr1 Fgfr4 Fgfr3 Slc10a2

Pathway: Bile Acid Indirect Signalling Pathway
Identifier: SMP0086851
